Gene list: BL1546 (DYRK2)
Species: Homo sapiens
Database: Harmonizome dataset NURSA Protein Complexes
Set type: protein complex
Association: protein-protein complex associations by identification of protein in complex recovered using IP-MS
Measurement: protein complex by immuno-precipitation followed by mass spectrometry

Genes (78):
- ARFGEF2 (ARF guanine nucleotide exchange factor 2)
- RFC4 (replication factor C subunit 4)
- DCD (dermcidin)
- AFG2A (AAA ATPase AFG2A)
- C3 (complement C3)
- TXN (thioredoxin)
- EEF1A1 (eukaryotic translation elongation factor 1 alpha 1)
- APOC3 (apolipoprotein C3)
- LDHA (lactate dehydrogenase A)
- NPM1 (nucleophosmin 1)
- DVL3 (dishevelled segment polarity protein 3)
- TNPO1 (transportin 1)
- CHCHD2 (coiled-coil-helix-coiled-coil-helix domain containing 2)
- APOH (apolipoprotein H)
- ANXA2 (annexin A2)
- CCT3 (chaperonin containing TCP1 subunit 3)
- TUBA1B (tubulin alpha 1b)
- LMNA (lamin A/C)
- HSPA8 (heat shock protein family A (Hsp70) member 8)
- TF (transferrin)
- CCT2 (chaperonin containing TCP1 subunit 2)
- FGA (fibrinogen alpha chain)
- UBE2N (ubiquitin conjugating enzyme E2 N)
- F2 (coagulation factor II, thrombin)
- HP (haptoglobin)
- NACC1 (nucleus accumbens associated 1)
- ACTB (actin beta)
- TRIOBP (TRIO and F-actin binding protein)
- HSPA1A (heat shock protein family A (Hsp70) member 1A)
- VIM (vimentin)
- PCMT1 (protein-L-isoaspartate (D-aspartate) O-methyltransferase)
- LCN1P1 (lipocalin 1 pseudogene 1)
- TTR (transthyretin)
- MAD1L1 (mitotic arrest deficient 1 like 1)
- RAD50 (RAD50 double strand break repair protein)
- CAPRIN1 (cell cycle associated protein 1)
- PARP1 (poly(ADP-ribose) polymerase 1)
- PRDX1 (peroxiredoxin 1)
- PCYT1A (phosphate cytidylyltransferase 1A, choline)
- NAB1 (NGFI-A binding protein 1)
- RAB11B (RAB11B, member RAS oncogene family)
- APOA4 (apolipoprotein A4)
- GAPDH (glyceraldehyde-3-phosphate dehydrogenase)
- CSE1L (chromosome segregation 1 like)
- SNRPB (small nuclear ribonucleoprotein polypeptides B and B1)
- C1orf167 (chromosome 1 open reading frame 167)
- HSPB1 (heat shock protein family B (small) member 1)
- RAB7A (RAB7A, member RAS oncogene family)
- CCHCR1 (coiled-coil alpha-helical rod protein 1)
- PPP1R12A (protein phosphatase 1 regulatory subunit 12A)
- GTF2I (general transcription factor IIi)
- HSPA5 (heat shock protein family A (Hsp70) member 5)
- RFC2 (replication factor C subunit 2)
- MYH9 (myosin heavy chain 9)
- IQGAP1 (IQ motif containing GTPase activating protein 1)
- SEPTIN9 (septin 9)
- BABAM1 (BRISC and BRCA1 A complex member 1)
- EEF1D (eukaryotic translation elongation factor 1 delta)
- APOA1 (apolipoprotein A1)
- UBC (ubiquitin C)
- CNOT1 (CCR4-NOT transcription complex subunit 1)
- HSP90AB1 (heat shock protein 90 alpha family class B member 1)
- G3BP1 (G3BP stress granule assembly factor 1)
- KPNB1 (karyopherin subunit beta 1)
- C1QBP (complement C1q binding protein)
- HSPA9 (heat shock protein family A (Hsp70) member 9)
- C4B (complement C4B (Chido/Rodgers blood group))
- LYZ (lysozyme)
- RFC5 (replication factor C subunit 5)
- FLNB (filamin B)
- AHNAK (AHNAK nucleoprotein)
- RPL12P38 (ribosomal protein L12 pseudogene 38)
- PCBP1 (poly(rC) binding protein 1)
- OXSR1 (oxidative stress responsive kinase 1)
- UACA (uveal autoantigen with coiled-coil domains and ankyrin repeats)
- SERPINA1 (serpin family A member 1)
- EIF4A1 (eukaryotic translation initiation factor 4A1)
- FLNA (filamin A)
